Gene set: receptor ligand activity
Species: Homo sapiens
Database: Harmonizome dataset GO Molecular Function Annotations 2025
Link: http://amigo.geneontology.org/amigo/term/GO:0048018
Set type: molecular function
Association: gene-molecular function associations from curated gene annotations
Measurement: association by literature curation

Genes (381):
SEMA4A, ANGPTL3, CGB2, WNT2B, NPPA, CSF3, SEMA5B, ADA2, FBN1, WNT3A, RELN, TAC4, TAFA2, ANG, EGF, LRPAP1, TAFA3, IGFBP7, GH2, IL9, GDF2, GRN, MDK, LTA, MICA,
WNT1, PVR, INHBC, CRH, IL22, GDF7, HMGB1, IFNA14, HBEGF, IL17F, PENK, CLCF1, IFNK, NGF, SEMA4B, CSF2, IGF1, APELA, SHH, APLN, LGALS1, GNRH2, TGFB2, TAFA5, IL1A,
NTF4, TAFA4, IL18, GREM1, CTF1, SFRP2, ICOSLG, PRL, BMP15, IFNB1, CCN3, IL2, NTF3, ALKAL2, PDGFA, IAPP, DAND5, FGF19, GDF3, IL15, NPPB, EDN3, CRIPTO3, CRLF1, THPO,
TNFSF10, CSF1, JAG2, IFNW1, IFNA4, CCL26, WNT16, DLL1, FAM3C, WNT7B, GAST, ENDOU, CHGA, WNT5A, CCL2, IL20, SEMA4F, IFNA16, FGF16, AMELX, WNT10A, IGF2, BAG6, CALCA, IL11,
FGF23, SEMA6D, LEP, LGALS9, CCL5, AIMP1, POMC, PF4, SEMA3F, BTC, GDF11, CCL24, GDF10, DLL4, ITPRIPL1, CXCL1, CX3CL1, DEFB130B, BMP8A, TNFSF14, LACRT, NXNL1, BMP7, IFNA1, SEMA6C,
PGLYRP1, FGF18, CLU, TOR2A, NTS, BDNF, IFNA17, WNT11, NPVF, IL13, WNT8B, GPNMB, METRN, KNG1, HAMP, CALCB, NCR3LG1, RIPK2, EDN2, CXCL13, SLURP1, IL33, SEMA3C, ADM2, CNTF,
HSPA1A, AREG, WNT5B, FGF3, CERS1, AMH, FAM3B, CGB1, FGF21, METRNL, TNFSF13B, ANGPT2, BMP8B, BGLAP, INHBA, SEMA4G, ULBP1, SEMA4D, LEFTY1, TAC1, GDF9, TNFSF11, SCGB3A1, TAFA1, INHA,
FGF6, SECTM1, C3, VGF, VEGFD, FGF4, HSPA8, IFNA2, SEMA7A, ADM, SEMA3G, FGF9, GDF15, BMP5, S100A9, FGF5, DKK1, DEFB130A, APP, VEGFA, TNFSF15, IL19, APOA2, TNF, IFNA6,
WNT4, LTB, TNFSF12, ZP3, IL6, C1QTNF12, NDP, ALKAL1, NECTIN4, IFNA10, INHBE, IL26, DEFB103A, FBN2, LINC02762, ULBP2, IL31, IL1B, CLEC1B, CD86, DEFB110, FAM3D, NRG1, SOS1, CHGB,
SEMA4C, EPGN, WNT3, SEMA6A, JAG1, LAMA5, IL4, TGFB3, PRLH, DEFB114, CPAMD8, CD80, SEMA5A, GDNF, TIMP1, ANGPT1, AGXT, HMGB2, TGFA, TNFRSF11B, NODAL, NPPC, WNT6, APOA1, SEMA3A,
FGF10, GCG, NRG3, PTHLH, IL12A, WNT8A, WNT2, EPHA7, EDN1, CER1, CSHL1, VEGFB, IL3, IL38, CD70, IL36G, CCL15, IL16, FGF17, WNT7A, S100A4, SEMA6B, TSLP, COLEC10, DEFB4A,
CSPG5, CCL11, IL5, IL12B, CSH1, CHLSN, LEFTY2, BMP2, IFNE, CXCL10, DEFB109B, IFNG, IFNA5, PTN, APOE, INSL6, SEMA3E, NECTIN2, DPP4, MMRN2, CSH2, NRTN, FGF8, GAS6, FGF7,
BMP10, IFNA7, IL36B, FGF13, CD274, CTSG, PSPN, ARTN, MSTN, INS, IFNA8, IZUMO1, FASLG, CCL25, REG1A, IL7, TNFSF13, NPFF, CD40LG, VEGFC, PYY, LIF, BMP6, GPR15LG, IFNA21,
PPY, INHBB, GDF5, SEMA3D, EDA, SST, CCL3, WNT10B, EPX, CCM2, PGF, CD48, BMP4, ERFE, IGFBP5, TTF2, HLA-E, CLEC11A, NRG4, IL17D, PTRH2, TGFB1, CXCL9, FGF20, GH1,
IL10, GDF6, FGF22, PDGFB, GNRH1, IL24, EREG, OSGIN2, LGALS3, APOB, WNT9A, ADIPOQ, OSGIN1, GUCA2A, WNT9B, CCL4, BMP3, AMBN, SCG2, FGF1, IL36A, DEFB104A, REG3A, SEMA3B, GREM2,
TNFRSF14, SCT, CCL16, IL37, IFNL4, KITLG
